Aortic Rupture
Homo sapiens, DisGeNET, curated associations

UMLS: C0003496
Class: Disease or Syndrome

Associated genes (5):
- MMP9 (matrix metallopeptidase 9): score 0.32; CTD; 1 papers
- FBN1 (fibrillin 1): score 0.31; CTD; 1 papers
- MMP2 (matrix metallopeptidase 2): score 0.31; CTD; 1 papers
- ATP7A (ATPase copper transporting alpha): score 0.30; CTD; 2 papers
- VKORC1 (vitamin K epoxide reductase complex subunit 1): score 0.30; CTD; 1 papers
